Disease: congenital heart disease
Species: Rattus norvegicus
Database: Rat Genome Database disease ontology annotations
Description: A physical disorder that is characterized by problems with the heart's structure that are present at birth.
Identifier: DOID:1682
Synonyms: congenital anomaly of cardiovascular system; congenital anomaly of heart; CONGENITAL HEART ANOMALIES; congenital heart defect; congenital heart defects; Heart Abnormalities
Parent terms: is a physical disorder; is a heart disease; is a Cardiovascular Abnormalities; is a Developmental Disease
Child terms with annotated genes: arrhythmogenic right ventricular cardiomyopathy (58); Barth syndrome (3); visceral heterotaxy (54); hydrolethalus syndrome (2); coarctation of the aorta (33); cardiofaciocutaneous syndrome (7); Simpson-Golabi-Behmel syndrome type 1 (5); Ohdo syndrome (4); Holt-Oram syndrome (3); 3MC syndrome 3 (3); dextro-looped transposition of the great arteries (46); impaired intellectual development and distinctive facial features with or without cardiac defects (2); craniofaciocardiohepatic syndrome (1); Li-Takada-Miyake syndrome (1); tricuspid atresia (3); aortic valve disease 1 (5); Larsen-like syndrome B3GAT3 type (3); Kleefstra syndrome (14); aortic valve disease 3 (1); McKusick-Kaufman syndrome (1); congenital heart defects, hamartomas of tongue, and polysyndactyly (1); cleft palate, cardiac defects, and intellectual disability (1); pancreatic hypoplasia-diabetes-congenital heart disease syndrome (1); X-linked cardiac valvular dysplasia (1); TARP syndrome (1); Frank-Ter Haar syndrome (1); Aarskog syndrome (1); CHIME syndrome (1); congenital heart defects, dysmorphic facial features, and intellectual developmental disorder (1); patent ductus arteriosus (105); Ebstein anomaly (5); Noonan syndrome with multiple lentigines (6); Marfan syndrome (98); VACTERL association (23); heart septal defect (421); long QT syndrome (181); Noonan syndrome (42); Turner syndrome (9); Wolff-Parkinson-White syndrome (49); scimitar syndrome (7); jaw-winking syndrome (2); Coronary Vessel Anomalies (5); Cardioacrofacial Dysplasia (2); Isolated Noncompaction of the Ventricular Myocardium (48); Short QT Syndrome 2 (1); Intellectual Developmental Disorder with Cardiac Defects and Dysmorphic Facies (1); 22q11 Deletion Syndrome (32); Hirschsprung Disease, Cardiac Defects, and Autonomic Dysfunction (1); Short QT Syndrome 3 (1); Heart-Hand Syndrome, Slovenian Type (1); Pulmonary Atresia with Intact Ventricular Septum (1); CONGENITAL HEART DEFECTS AND ECTODERMAL DYSPLASIA (1); congenital heart defects and skeletal malformations syndrome (1); Hittner Hirsch Kreh Syndrome (3); Eisenmenger Complex (1); Neurodevelopmental Disorder with or without Anomalies of the Brain, Eye, or Heart (1); Right Ventricle Hypoplasia (1); Structural Heart Defects and Renal Anomalies Syndrome (1); Ectopia Cordis (2); Short QT Syndrome 1 (2)
Further genes annotated only to more specific terms: 868
Evidence codes: IEP expression pattern; IMP mutant phenotype; ISO sequence orthology; ISS sequence or structural similarity

Genes annotated directly (145):
- Cit (citron rho-interacting serine/threonine kinase): ISO from ClinVar PMID:25741868
- Jag1 (jagged canonical Notch ligand 1): ISO from ClinVar PMID:10220506; ISO from CTD PMID:12022040; ISO PMID:12022040; 1 more
- Foxp1 (forkhead box P1): ISO PMID:23766104; ISO from ClinVar PMID:25741868
- Usp43 (ubiquitin specific peptidase 43): ISO from ClinVar PMID:25741868
- Pebp1 (phosphatidylethanolamine binding protein 1): ISO PMID:15063784
- Hif1a (hypoxia inducible factor 1 subunit alpha): ISO from CTD PMID:26073000
- Nono (non-POU domain containing, octamer-binding): ISO from ClinVar PMID:25741868
- Mecom (MDS1 and EVI1 complex locus): ISO from ClinVar PMID:25741868
- Cav3 (caveolin 3): ISO from CTD PMID:21082655
- Mospd3 (motile sperm domain containing 3): ISO PMID:15533722
- Prdm6 (PR/SET domain 6): ISO from ClinVar PMID:25741868
- Abl1 (ABL proto-oncogene 1, non-receptor tyrosine kinase): ISO from ClinVar PMID:25741868; ISO from CTD PMID:28288113
- Folr1 (folate receptor alpha): ISO from CTD PMID:17286298
- Zeb2 (zinc finger E-box binding homeobox 2): ISO from CTD PMID:17478475
- Med13 (mediator complex subunit 13): ISO from ClinVar PMID:25741868
- Ednra (endothelin receptor type A): ISO from CTD PMID:9811577
- Fkbp1a (FKBP prolyl isomerase 1A): ISO PMID:9461216
- Prkaca (protein kinase cAMP-activated catalytic subunit alpha): ISO from ClinVar PMID:25741868
- Syn1 (synapsin I): ISO from ClinVar PMID:15071120
- Nppb (natriuretic peptide B): ISO from CTD PMID:16014188
- Acvr1 (activin A receptor type 1): ISO PMID:24680892; ISO from ClinVar PMID:25741868
- Scn5a (sodium voltage-gated channel alpha subunit 5): ISO from ClinVar PMID:24033266
- Dnmt1 (DNA methyltransferase 1): IEP PMID:23333085
- Recql4 (RecQ like helicase 4): ISO from ClinVar PMID:12734318
- Gstm1 (glutathione S-transferase mu 1): susceptibility, ISO PMID:21890078
- Gstp1 (glutathione S-transferase pi 1): ISO PMID:26612412
- Pitx2 (paired-like homeodomain 2): ISO from CTD PMID:10499585
- Capn15 (calpain 15): ISO from ClinVar PMID:25741868
- Crebbp (CREB binding lysine acetyltransferase): ISO from ClinVar PMID:25741868
- Asah1 (N-acylsphingosine amidohydrolase 1): ISO from ClinVar PMID:24355074
- Sall1 (spalt-like transcription factor 1): ISO from ClinVar PMID:28492532
- Pou5f1 (POU class 5 homeobox 1): ISO from CTD PMID:26507003
- Chd5 (chromodomain helicase DNA binding protein 5): ISO from ClinVar PMID:25741868
- Maml3 (mastermind-like transcriptional coactivator 3): ISO from CTD PMID:23708190
- Adam19 (ADAM metallopeptidase domain 19): ISO PMID:14673146
- Rbfox2 (RNA binding fox-1 homolog 2): ISO from ClinVar PMID:25741868; ISO PMID:26785492; ISO PMID:27670201
- Wac (WW domain containing adaptor with coiled-coil): ISO from ClinVar PMID:25741868
- Mthfr (methylenetetrahydrofolate reductase): ISO from CTD PMID:16524890
- Nfatc1 (nuclear factor of activated T-cells 1): ISO PMID:28829497
- Hoxa1 (homeobox A1): ISO from CTD PMID:21940751
- Irx5 (iroquois homeobox 5): ISO from CTD PMID:22581230
- Sh3bp2 (SH3-domain binding protein 2): ISO from ClinVar PMID:28492532
- Klf4 (KLF transcription factor 4): ISO from CTD PMID:20439457
- Mkks (MKKS centrosomal shuttling protein): ISO PMID:12107442
- Slc29a3 (solute carrier family 29 member 3): ISO from CTD PMID:20140240
- Pkd2 (polycystin 2, transient receptor potential cation channel): ISO from ClinVar PMID:25741868
- Stt3a (STT3 oligosaccharyltransferase complex catalytic subunit A): ISO from ClinVar PMID:25741868
- Tbx1 (T-box transcription factor 1): ISO from CTD PMID:17000704; ISO PMID:22185286; ISO PMID:25860641; 2 more
- Hand2 (heart and neural crest derivatives expressed 2): ISO from CTD PMID:9671575
- Cdk13 (cyclin-dependent kinase 13): ISO from ClinVar PMID:25741868
- Cma1 (chymase 1): ISO PMID:10508822
- Igf1r (insulin-like growth factor 1 receptor): ISO from ClinVar PMID:25741868
- Gpx3 (glutathione peroxidase 3): ISO PMID:26612412
- Gnaq (G protein subunit alpha q): ISO from CTD PMID:9687499
- Pcm1 (pericentriolar material 1): ISO from ClinVar PMID:25741868
- Nipbl (NIPBL, cohesin loading factor): ISO from CTD PMID:19763162
- Baz2b (bromodomain adjacent to zinc finger domain, 2B): ISO from ClinVar PMID:25741868
- Alg8 (ALG8, alpha-1,3-glucosyltransferase): ISO from ClinVar PMID:19862844
- Rnf41 (ring finger protein 41): susceptibility, ISO PMID:27323192
- Arid1b (AT-rich interaction domain 1B): ISO from ClinVar PMID:17576681
- Wdr35 (WD repeat domain 35): ISO from ClinVar PMID:25741868
- Mesp1 (mesoderm posterior bHLH transcription factor 1): ISO from ClinVar PMID:24056064
- Smc1a (structural maintenance of chromosomes 1A): ISO from ClinVar PMID:20635401
- Lonp1 (lon peptidase 1, mitochondrial): ISO from ClinVar PMID:25741868
- Spen (spen family transcriptional repressor): ISO from ClinVar PMID:25741868
- Sall4 (spalt-like transcription factor 4): ISO from ClinVar PMID:25741868
- Gata4 (GATA binding protein 4): IEP PMID:23333085; ISO PMID:12845333; ISO from ClinVar PMID:15863664
- Dchs1 (dachsous cadherin-related 1): ISO from ClinVar PMID:25741868
- Gnb2 (G protein subunit beta 2): ISO from ClinVar PMID:25741868
- Ift54 (intraflagellar transport 54): ISO from ClinVar PMID:25741868
- Notch2 (notch receptor 2): ISO from ClinVar PMID:25741868
- Myocd (myocardin): IMP PMID:22996691
- Flna (filamin A): ISO from ClinVar PMID:28492532
- Nphp4 (nephrocystin 4): ISO PMID:22550138
- Rcan1 (regulator of calcineurin 1): ISO from CTD PMID:15906378
- Notch1 (notch receptor 1): ISO from ClinVar PMID:25741868; ISO PMID:31813956
- Gdf3 (growth differentiation factor 3): ISO from CTD PMID:22613031
- Prkd1 (protein kinase D1): ISO PMID:27479907; ISO PMID:33919081
- Edn1 (endothelin 1): ISO from CTD PMID:9671575
- Ahr (aryl hydrocarbon receptor): ISO from CTD PMID:19261855
- Dync2h1 (dynein cytoplasmic 2 heavy chain 1): ISO from ClinVar PMID:24183451
- Trim37 (tripartite motif-containing 37): ISO from ClinVar PMID:25741868
- Foxj1 (forkhead box J1): ISS from MouseDO
- Col9a1 (collagen type IX alpha 1 chain): ISO from ClinVar PMID:28492532
- Kcnq2 (potassium voltage-gated channel subfamily Q member 2): ISO from ClinVar PMID:25741868
- Ankrd17 (ankyrin repeat domain 17): ISO from ClinVar PMID:25741868
- Pth (parathyroid hormone): ISO from ClinVar PMID:25741868
- Rfc1 (replication factor C subunit 1): susceptibility, ISO PMID:24585533
- Robo1 (roundabout guidance receptor 1): ISO from ClinVar PMID:25741868
- Sap130 (Sin3A associated protein 130): ISS from MouseDO
- Lrp2 (LDL receptor related protein 2): ISO from ClinVar PMID:18414213
- Aff4 (ALF transcription elongation factor 4): ISO from CTD PMID:25730767
- Eya1 (EYA transcriptional coactivator and phosphatase 1): ISO from CTD PMID:15493068
- Bmp4 (bone morphogenetic protein 4): ISO from ClinVar PMID:25741868
- Gna11 (G protein subunit alpha 11): ISO from CTD PMID:9687499
- Ifngr2 (interferon gamma receptor 2): susceptibility, ISO PMID:33260695
- Cripto (cripto, EGF-CFC family member): ISO PMID:19853938
- Cd79a (CD79a molecule): ISO from ClinVar PMID:25741868
- Creld1 (CRELD disulfide isomerase 1): ISO from ClinVar PMID:25741868
- Kmt2d (lysine methyltransferase 2D): ISO from ClinVar PMID:25741868
- Zfpm1 (zinc finger protein, multitype 1): ISO from ClinVar PMID:25741868
- Abcb1a (ATP binding cassette subfamily B member 1A): ISO from CTD PMID:23874772
- Smad5 (SMAD family member 5): ISO from ClinVar PMID:10207140
- Tbx20 (T-box transcription factor 20): ISO PMID:27572266 | susceptibility, ISO PMID:25487630; ISO PMID:27034249
- Myh6 (myosin heavy chain 6): ISO from ClinVar PMID:16199547; ISO from CTD PMID:28991257
- Gata6 (GATA binding protein 6): ISO PMID:20631719; ISO from ClinVar PMID:24385578
- Nkx2-5 (NK2 homeobox 5): ISO from ClinVar PMID:10587520; ISO PMID:11073884; ISO PMID:15342699; 7 more
- Slc39a14 (solute carrier family 39 member 14): ISO from ClinVar PMID:25741868
- Tgfb2 (transforming growth factor, beta 2): ISO from CTD PMID:9217007
- Fgfr3 (fibroblast growth factor receptor 3): ISO from ClinVar PMID:10607835
- Vegfa (vascular endothelial growth factor A): ISO PMID:16636650; ISO from CTD PMID:26073000
- Mapk1 (mitogen activated protein kinase 1): ISO from ClinVar PMID:25741868
- Taldo1 (transaldolase 1): ISO from ClinVar PMID:25741868
- Myh7 (myosin heavy chain 7): ISO PMID:18159245
- Bhmt2 (betaine-homocysteine S-methyltransferase 2): ISO PMID:26612412
- Ece1 (endothelin converting enzyme 1): ISO from CTD PMID:9449665
- Sp4 (Sp4 transcription factor): ISO PMID:15907824
- Tab2 (TGF-beta activated kinase 1/MAP3K7 binding protein 2): ISO PMID:36229919
- Hoxa3 (homeobox A3): ISO from CTD PMID:1673020
- Lama1 (laminin subunit alpha 1): ISO from ClinVar PMID:25741868
- Mid1 (midline 1): ISO from ClinVar PMID:25741868
- Notch4 (notch receptor 4): ISO from ClinVar PMID:25741868
- Peg10 (paternally expressed 10): ISO PMID:33407475
- Gdf1 (growth differentiation factor 1): ISO from CTD PMID:28991257 | susceptibility, ISO PMID:23076529; ISO PMID:26656983
- Cited2 (Cbp/p300 interacting transactivator with ED-rich tail 2): ISO PMID:11823447
- Gstt1 (glutathione S-transferase theta 1): susceptibility, ISO PMID:21890078
- Smad6 (SMAD family member 6): ISO from ClinVar PMID:25741868
- Stra6 (signaling receptor and transporter of retinol STRA6): ISO from CTD PMID:17273977
- Dnah9 (dynein, axonemal, heavy chain 9): ISO from ClinVar PMID:25741868
- Dnmt3a (DNA methyltransferase 3 alpha): IEP PMID:23333085
- Nodal (nodal growth differentiation factor): ISO from ClinVar PMID:1135141
- Dtna (dystrobrevin, alpha): ISO from ClinVar PMID:25741868
- Ufd1 (ubiquitin recognition factor in ER associated degradation 1): ISO from CTD PMID:10024240
- Cbfb (core-binding factor subunit beta): ISO from CTD PMID:17022082
- Rxra (retinoid X receptor alpha): ISS from MouseDO
- Chd7 (chromodomain helicase DNA binding protein 7): ISO from ClinVar PMID:16400610
- Gp1bb (glycoprotein Ib platelet subunit beta): ISO from CTD PMID:15213848
- Col1a1 (collagen type I alpha 1 chain): ISO from ClinVar PMID:28492532
- Cemip2 (cell migration inducing hyaluronidase 2): ISO from ClinVar PMID:25741868
- Evc2 (EvC ciliary complex subunit 2): ISO from ClinVar PMID:25741868
- Dnmt3b (DNA methyltransferase 3 beta): IEP PMID:23333085
- Ctnna3 (catenin alpha 3): ISO from ClinVar PMID:25741868
- Isl1 (ISL LIM homeobox 1): ISO PMID:30390123 | susceptibility, ISO PMID:20520780
- Irx1 (iroquois homeobox 1): ISO PMID:28358424
- Tll1 (tolloid-like 1): ISO PMID:22883091

Genes annotated directly: ISO from ClinVar (15):
- Ash1l (ASH1 like histone lysine methyltransferase)
- Ltbp1 (latent transforming growth factor beta binding protein 1)
- Fam111a (FAM111 trypsin like peptidase A)
- Mbtps2 (membrane-bound transcription factor peptidase, site 2)
- mt-Nd2 (NADH dehydrogenase 2, mitochondrial)
- Srcap (Snf2-related CREBBP activator protein)
- Cbl (Cbl proto-oncogene)
- Cdc42 (cell division cycle 42)
- Myl2 (myosin light chain 2)
- Klf13 (KLF transcription factor 13)
- Kat6a (lysine acetyltransferase 6A)
- Scn8a (sodium voltage-gated channel alpha subunit 8)
- Wdr5 (WD repeat domain 5)
- Mmp21 (matrix metallopeptidase 21)
- Ctnnb1 (catenin beta 1)

Shown not to apply (2):
- Nkx2-5 : no association, ISO PMID:23285148
- Isl1 : no association, ISO PMID:23229290
